Organism: Homo sapiens
Source: Orphanet rare diseases and associated genes

Associated genes (1):
- WRN (WRN RecQ like helicase): disease-causing germline mutation(s), PMID:20301687 PMID:16673358

Disease: Werner syndrome
Werner syndrome (WS) is a rare inherited syndrome characterized by premature aging with onset in the third decade of life and with cardinal clinical features including bilateral cataracts, short stature, graying and thinning of scalp hair, characteristic skin disorders and premature onset of additional age-related disorders.
Identifier: ORPHA:902
Parent terms: is a Malformation syndrome with short stature; is a Rare developmental defect with skin/mucosae involvement; is a Progeroid syndrome; is a Premature aging; is a Hereditary poikiloderma; is a Syndromic genetic cataract; is a Polymalformative genetic syndrome with increased risk of developing cancer; is a Genetic malformation syndrome with short stature; is a Genetic progeroid syndrome; is a Syndromic cataract
